Organism: Arabidopsis thaliana
Source: Gene Ontology annotations
Aspect: cellular component
Evidence codes: IDA direct assay

Genes annotated directly (1):
- AT2G43370 (RNA-binding (RRM/RBD/RNP motifs) family protein): part of, IDA PMID:15987817

GO term: U11/U12 snRNP
A ribonucleoprotein complex that is formed by the association of the U11 and U12 small nuclear ribonucleoproteins.
Identifier: GO:0034693
Synonyms: snRNP U11/U12
Parent terms: is a spliceosomal snRNP complex
